spermathecal-uterine valve cell
Caenorhabditis elegans, Alliance of Genome Resources curated wild-type expression

A single syncytium cell of four nuclei makes a valve, connecting spermatheca and uterus of hermaphrodite gonad.

Identifier: WBbt:0008217
Parent terms: is a hermaphrodite somatic gonadal cell; is a syncytium
Child terms with annotated genes: anterior spermathecal-uterine valve cell (11); posterior spermathecal-uterine valve cell (11)

Genes expressed here (15):
- pxn-1 (Peroxidasin homolog pxn-1): (Nematoda Life Stage, in situ reporter) PMID:25475546
- sir-2.4 (NAD-dependent protein deacetylase sir-2.4): (adult Ce, in situ reporter) PMID:23028355; (L4 larva Ce, in situ reporter) PMID:23028355
- ins-15 (INSulin related): (Nematoda Life Stage, in situ reporter) PMID:23539137
- mlck-1 (Protein kinase domain-containing protein): (Nematoda Life Stage, in situ reporter) PMID:30088798; (Nematoda Life Stage, expression assay) PMID:30088798
- ins-3 (putative insulin-like peptide beta-type 3): (Nematoda Life Stage, in situ reporter) PMID:23539137
- dhs-21 (L-xylulose reductase): (Nematoda Life Stage, in situ reporter) PMID:21477590
- pezo-1 (Piezo-type mechanosensitive ion channel component 1): (all stages Ce, expression assay) PMID:32490809
- aldo-1 (Fructose-bisphosphate aldolase 1): (Nematoda Life Stage, in situ reporter) PMID:21611156
- oaz-1 (Ornithine decarboxylase antizyme): (Nematoda Life Stage, in situ reporter) PMID:26032421
- lin-3 (EGF-like domain-containing protein;Protein lin-3): (Nematoda Life Stage, in situ reporter) PMID:14660442
- ifa-4 (Intermediate filament protein ifa-4): (Nematoda Life Stage, expression assay) PMID:29945901
- sma-1 (Spectrin beta chain): (L4 larva Ce, in situ reporter) PMID:30091661; (adult Ce, in situ reporter) PMID:30091661; 1 more
- spc-1 (Spectrin alpha chain): (L4 larva Ce, expression assay) PMID:30091661; (adult Ce, expression assay) PMID:30091661
- unc-70 (Spectrin beta chain): (L4 larva Ce, in situ reporter) PMID:30091661; (adult Ce, in situ reporter) PMID:30091661
- zmp-2 (Matrix metalloproteinase-B): (adult Ce, in situ reporter) PMID:20600277

Further genes annotated to more specific terms (11):
let-7, lin-4, mir-71, mir-786, mir-83, mir-243, mir-259, mir-240, mir-246, mir-53, mir-84
